# lauric acid metabolic process

Organism: Drosophila melanogaster
Source: Gene Ontology annotations
Aspect: biological process
Evidence codes: IDA direct assay

The chemical reactions and pathways involving lauric acid, a fatty acid with the formula CH3(CH2)10COOH. Derived from vegetable sources.

Genes annotated directly (1):
- Cyp6a8 (Cytochrome P450 6a8): involved in, IDA PMID:15555597

Identifier: GO:0048252
Synonyms: lauric acid metabolism; n-dodecanoic acid metabolic process; n-dodecanoic acid metabolism
Parent terms: is a medium-chain fatty acid metabolic process
